Organism: Homo sapiens
Source: ChEA3, ReMap ChIP-seq library
Content: genes near the strongest ChIP-seq peaks of the factor, merged over experiments

Putative targets (1453):
SPEN, SNHG32, HSPA1B, SNORD48, IL40, MIDN, SNORD52, CIRBP, ACTB, FOSB, MIR5188, MALAT1, MIR3189, SNORD3J, UBC, OAZ1, JSRP1, ATP5F1D, HNRNPF, LRRC25, HSPA1A, HSPA1L, ERCC1, GDF15, CIRBP-AS1,
SYNGR2, RNU6-927P, CBARP, BORCS6, TMEM107, MIR6088, SNORD118, ZMYND8, MIR21, PIM1, UQCRHL, TMC6, LSM2, MIR4321, FAM174C, VAMP2, TMC8, SLC16A5, ID1, RNU6-450P, DUSP1, AMH, RNU6-384P, SDF2L1, MIR3193,
PRDX2, HDAC5, CCDC116, JUNB, AURKB, PER1, IRF2BP2, YDJC, MIR23A, MIR27A, MIR24-2, PPM1N, HMOX1, PEAK3, RNASEH2A, DDIT4, DDIT4-AS1, MIR4257, RNU6-950P, JUND, MIR3188, RN7SL473P, ADAMTSL4, ZNF487, PCBP1-AS1,
ABHD17A, NANOS3, RN7SL600P, FSCN1, KLF16, MRPL4, HM13-AS1, PTGES3, FTL, HMGN4, TRIB3, PPP4C, ARID3A, TNRC18, MIR5684, SPHK1, KISS1R, ICAM1, IQCN, COPZ1, VARS1, NFE2, BAX, ADAMTSL4-AS1, ID3,
RNU6-131P, SMARCC1, DOT1L, AP3D1, DHX30, MARCHF2, MIR148B, MIR301B, ALDOA, PRPSAP1, MIR130B, H4C4, SCAMP4, TBX6, EFNA2, ADAT3, SSBP4, H3C4, R3HDM4, RAB11B-AS1, RAB11B, MCL1, MIR4999, SERTAD1, ZNF627,
ELOF1, SPHK2, RPL18, KLF6, ZNF213-AS1, LINC00324, H2AC7, HOMEZ, TECR, DBP, BCL2L2, H2BC7, SACK1E, NEU1, TK1, CARHSP1, AFMID, SPACA4, MAZ, SERTAD3, PRRT2, STAT5A, PLEKHJ1, RNU5E-4P, PPP1R3E,
RNU5E-1, SPG7, SNORD22, MIR639, DNAJB1, ANKRD11, LINC01816, SNORD30, ZNF213, PAGR1, RTN2, SNORD28, SNORD27, ANGPTL4, SNORD26, SNORD25, KIF22, SNHG1, SLC3A2, HROB, DLGAP1-AS2, MRPL53, PCBP1, MIR6886, MOGS,
NRSN2-AS1, MIR6883, TMEM167B, ZNF821, SCARNA2, CLIP1, EIF1, YPEL3, SF3A2, KANK3, TLCD3B, H4C5, NRSN2, HEXIM2, CSNK2B, IFI35, LDLR, CRKL, SERPINE1, GTF2I, VAMP5, ICAM4, GPANK1, IER2, LASP1,
STX10, MIR6789, MVP, WDR18, ARMC7, H2BC6, LINGO3, LINC01962, MIR146B, CLIC1, MSH5, RPL27, MSH5-SAPCD1, C10orf95-AS1, CA11, ICAM5, C6orf47, MIR1181, SAPCD1-AS1, CHD2, RAF1, KIAA2013, BCL2L2-PABPN1, THRSP, C10orf95,
SAPCD1, VWA7, STAT5B, NR1D1, RNF181, RN7SL619P, TLCD1, WBP1, ATP5PD, MIR3143, C6orf47-AS1, CUEDC2, NEK8, H2AC12, TTC31, MIR3175, LY6G5B, H2BC12, ACP5, CSKMT, SNORA57, C11orf98, CCDC142, MIR5787, MIR4761,
GNAI2, HJV, RNU6-850P, USP39, SNORD4B, RN7SL809P, ZBTB12, INTS5, UBTF, SNORD42A, HM13, TMEM150A, SNORD4A, TRIM7, PDE4A, WDR74, RNU2-2, AP2S1, MSL1, ZBTB7B, MIR4734, RN7SL744P, INO80B-WBP1, INO80B, SCYL1,
UQCC3, SNORD42B, SLC25A33, WBP2, CTDSP1, TFAP4, ZGLP1, ZG16, PRDX1, SCARB1, LENEP, DNMT1, S1PR2, FDX2, RPL23A, RBCK1, FBXL18, MIR26B, DLGAP1-AS1, MIR1227, PSPH, CCT6A, LBHD1, RAB34, HMBS,
REXO1, EEF2, C2, EHMT2, MIR4322, GANAB, JARID2, ZNF205, SUMO2, BAG6, RAC1, MIR181C, KPNA6, H2BC5, MLLT6, FLAD1, TXNIP, SLC25A19, SNORD37, APOM, SUMF2, SNORA22B, MIR181D, GNB1, CDC37,
DDAH2, SNORA15, IER3, CDC42EP1, IER3-AS1, FAM174B, JARID2-AS1, H4C9, FLOT1, RAVER1, FOXK2, NCOA3, SLC1A5, SULT2B1, HEXIM1, GPX4, LY6G5C, TRAF4, PANK2, RN7SL353P, NUP85, MIR612, LINC01273, H2BC8, PLOD1,
RPL23, EPOP, NEAT1, VASP, RNU6-938P, H1-4, ACOX1, H2AC8, NQO2, LINC01011, TUBB, TEN1-CDK3, TEN1, NAIF1, SLC25A25, AHCY, MIR4258, LINC00184, ST3GAL2, DENND4A, PPIL2, MAPK1, PLIN3, SLC68A1, H2BC13,
SETD5, MSRB1, H2AC13, H2AX, CKS1B, MIR484, SOX12, NDE1, CHASERR, SHC1, CNN1, MARF1, SNORA21, TXNRD2, H3C10, TAF13, RN7SL573P, THUMPD3-AS1, C12orf76, BCL2L1, MDC1, PGPEP1, COMT, PROCA1, ABALON,
ILRUN, RN7SL126P, JMJD6, METTL23, MIR3678, KCTD14, DNASE2, TYK2, IGF2BP1, SLC25A10, NDUFC2-KCTD14, GRB2, OCEL1, MIR3178, HCG20, DAND5, SIRT4, CEMP1, CEBPB, H1-2, AP5S1, ICAM3, SNORA21B, NDUFC2, CLDN9,
BCL3, ZNF865, CHKA, RNU4-1, ZSCAN10, ZNF784, CTSB, HDHD3, POLR2E, SRSF3, RNU4-2, H2AC14, YWHAG, CDKN1B, DAPK3, CLDN6, TNFRSF12A, FIZ1, H2BC14, H3C3, MKNK2, ADAMTS10, SNRPC, RN7SL200P, KLF1,
ZNF524, STAU1, PPP1R15A, ERF, ELAPOR1, CEBPB-AS1, RERE, LGALS2, CCDC9, PRX, RNU6-9, MRPL12, ZNF580, GADD45GIP1, CFAP276, UNC13D, C2orf68, SPAG9, H2BC3, INAFM1, APOA2, RNU5D-1, CCDC163, MMACHC, MED16,
ZNF581, H2AC4, RNU6-563P, H3C2, THOC6, RPS29, LRR1, NFKBIA, TRIM47, HCFC1R1, VPS11, UBXN1, H2AC11, FCER1G, LSM4, MIR4726, SAP25, MIR8085, SMARCA4, RNU6-147P, SNAI1, LINC02288, RUNDC1, PTGES3L-AARSD1, APOLD1,
NCOA4, PTGES3L, HOOK2, H2BC11, SAT1, MYL6B, ZSWIM4, CTF1, CIC, DPM2, ESYT1, ZC3H10, TMEM94, BCL7C, TOMM40L, G6PC3, ANKRD40, RNVU1-6, MIR589, MIR762, PSD, RN7SL513P, PRR14, JUP, DNAJB12,
MBLAC1, STX5, H4C2, MFSD11, FRMD8, LINC01730, MIR6782, RPL41, RNU6-317P, LINC01719, H1-0, ZNF629, GREP1, E2F2, TLE2, PLEKHA4, MIR636, ZC3H4, SAE1, MIR4646, LY6G6C, ABHD16A, GCDH, CNOT1, CEACAM16,
MCM5, JADE2, GRIN3B, EIF2AK1, USP48, MDS2, PCMT1, RNU5F-1, NR2F6, MORN3, TLE5, NUP43, C5AR1, USE1, VAMP8, C20orf203, GGCX, SRSF2, GIPC1, AMDHD2, TENT5B, TRIM41, CDKN2D, IRF2BP1, SLC25A45,
MIR5187, LRCH4, AJUBA, KRI1, IER5L, MIR4638, SPRED2, PHACTR4, MLXIPL, CCDC106, FBXO24, PRRC2B, SLC44A4, YIF1B, RNU6-1088P, C2CD2L, TRMT112, PRDX5, RPL3L, NUP153, LY6G6F, MPIG6B, CDK3, SAPCD2, MDC1-AS1,
SZRD1, FBXO42, GDPD3, GCAT, DUS3L, EPCAM, ZNRF1, TAF6, PDPK1, RTKN, MPV17L2, PHF21A, CNPY4, SLC11A1, CLIP1-AS1, MDM4, BTBD2, GADD45B, NDUFB10, EHMT2-AS1, PIEZO1, MYL6, SRSF7, PCOLCE, GEMIN6,
TNPO2, RNU6-218P, PIP5KL1, NDUFA7, MAST1, MXI1, JPT1, SEMA3B-AS1, VAT1, N4BP1, SLC25A25-AS1, CISD3, SEMA3B, GPSM3, LY6G6D, RND2, KCNK6, LY6G6E, SMAD7, RPS28, PCOLCE-AS1, PPP1R18, MOSPD3, WDR59, SMARCD2,
SLC29A1, LSM12, RNU6-497P, RNU7-140P, SNX15, SPN, TRIB1, NRM, MIR1238, AP4M1, MCM7, ECSIT, PBX2, VEGFA, COPS6, GIP, RN7SKP119, ATF7IP2, TRNP1, FBRS, FBXL15, ZNF3, MAD2L1BP, HES1, MYO1F,
AP1S1, CBX4, SESN2, RTBDN, H4C11, ESRRA, GTPBP2, QKI, MIR4651, MIR106B, MIR93, MIR25, RNA5SP440, CAHM, MYMX, RN7SL541P, MIR6786, STAR, TFR2, VIL1, LINC01977, SERPINB6, RAD23A, VPS37D, SNORA10,
PRP4K, EHD2, ATG4D, AFF1, ATXN2-AS, ATXN2, BCR, LAMTOR4, C5AR2, H3C6, BTBD19, ALAD, HERPUD1, UAP1L1, SNORA64, HAUS4, MIR4707, IFI30, LINC01841, MIR6879, EIF4H, SNORD32A, SNORD33, SNORD34, SNORD35A,
GNB2, RPS11, DYNLT4, TRIM27, BCAT2, AKR1A1, VPS72, ARL2-SNX15, PTPN1, ARL2, CMIP, LINC01004, MIDEAS, IRF2BPL, RPL13A, NACC1, MIR4653, RHOF, COMMD7, LBX2-AS1, PKN3, MIR193BHG, MIR193B, RNU6-23P, RN7SL470P,
ZC3HC1, RNU6-1113P, NICN1, RPL36AL, COX4I2, NOP53, MGAT2, ASCC1, HYOU1, PMM1, RPS2, SNORD35B, ANXA9, PEDS1, TRMT1, SNHG9, ACTL6B, PLEKHG2, RNU6-919P, TMBIM1, LINC01089, SNX5, BLOC1S4, PEDS1-UBE2V1, TJAP1,
HYAL3, NAA80, MGME1, MIR4658, LINC02569, MAVS, MSMB, C19orf33, SNORA78, KMT2E, DHDH, KIF2C, IFRD2, MAN1B1-DT, APOC1, P3H4, AGER, H4C1, SETD1B, KMT2E-AS1, LBX2, MAN1B1, TOB1, TRAPPC14, FKBP10,
PPP1R13L, PLK3, RNU5E-6P, ZNF579, FALEC, SET, GSK3A, CATSPERZ, TOB1-AS1, POLR1G, TICAM1, HCG14, MIR6872, PRR22, CBLC, LAPTM4B, PKMYT1, LINC01556, RNU6-930P, RNU6-323P, HSPB1, SPATA2L, SPDYC, MIR365A, ANAPC16,
VGF, IRF4, ZNF689, MAP2K7, MIR150, NRTN, KCTD2, SEPHS2, ATP6V0C, MIR6728, RNU6-1311P, TRIR, MINDY1, PRUNE1, NDOR1, HYAL1, TMEM203, HAPSTR1, BCL6, FPGS, RNF208, RAB5IF, HCG11, GALE, RNF151,
PACSIN3, RITA1, MXRA7, LRBA, KLHDC10, DDX54, MIR4530, PYGO2, SNORD41, LINC01993, TPRN, SAC3D1, BHLHE40-AS1, SNAI3-AS1, MVD, RAB36, H3C1, RAB3A, PIP5K1A, PRMT5, VTRNA1-2, CSDC2, MIR6833, VTRNA1-1, TIMM29,
PIK3C2B, LINC01775, HYAL2, RSPH14, YIPF2, NME1, BHLHE40, WEE1, ZFP36L2, GIGYF1, RNF5, NME1-NME2, BCYRN1, MGAT4B, AGPAT1, HSP90AB1, TPM4, FAM78A, CATSPERG, H4C8, BBC3, FBXL19, FCGRT, CS, SLC38A3,
RPS15, RBM39, JAGN1, CNOT8, ENO1-AS1, FBXL19-AS1, HPD, IL17RE, ABT1, TESK2, RNU2-23P, ZFP36L1, RN7SL811P, SPMAP1, GET3, STRN4, LSMEM2, LUC7L3, LINC02323, SH3GL1, MIR4732, MIR144, RN7SL1, CDT1, MIR451A,
ENO1, CYSRT1, CFLAR, MIF4GD, TMEM134, F11R, MRFAP1L1, SQSTM1, LINC01126, ZDHHC4, FOSL1, NRBP1, NAT16, MIR637, NAGLU, QPRT, DNMT3B, ZFP36, MIR6515, PSMD9, FAM222B, AGFG2, HNRNPC, ERAL1, TPCN1,
DRC10, ADGRE5, B4GALT5, RNA5SP204, DCTPP1, LINC01012, B4GAT1, LINC01623, PTGES2, BCKDK, LINC01569, RNU6-362P, TUSC2, PTGES2-DT, BAG4, CBX8, MIR6794, RNU1-22P, LSM1, SMAD3, TMOD4, FSTL3, SLC7A7, FLT3LG, EEIG1,
MRPL52, TGFBR3L, LINC01855, PTPRH, VKORC1, MIR4309, POR, BAK1, LONP1, APOE, CREB3L3, TCAP, CATSPERD, GPR84, CERS2, ST6GALNAC4, BEST2, DDI2, GPRC5C, MIR6745, FAXDC2, FKRP, APC2, ETF1, PSAP,
RNF224, MIR4751, ZNF436, ZNF436-AS1, MIR559, CLIP2, ZKSCAN1, PCGF1, HIP1, VHL, ATXN7L3, H4C12, KLHDC4, NSUN4, PCIF1, ISL2, BRMS1, HNRNPA1, ZNF414, LMNB2, BLVRB, ATXN1, GSR, BIRC5, SEC24A,
BICRAL, CBX5, GOLPH3, CANX, PNMT, PABPN1, CALR, SNAPC2, LYPLA2, PAN2, RN7SL416P, IL23A, ARHGAP12, HSD17B1, RN7SL363P, PRMT1, AMT, TBCC, WDR81, RN7SL560P, CNPY2, MIR6797, MIR590, KLF9, GAST,
DLK2, ASPSCR1, KEAP1, DNAJC4, TBL3, MIR22HG, RPS12, MSL2, SAR1B, CBY3, HMGA1P4, SRF, SNORA73B, AARSD1, SPINT2, PPP1R35, PDE4C, ORAI1, LRRC8E, IL27, GPR152, CABP4, PLTP, RBM23, SPTBN4,
HRC, NUP62, PRMT5-AS1, NFIX, H1-1, STAG2, ARFGAP2, PLA2G1B, IL4I1, PRSS53, MIR22, FERMT3, SYVN1, CAVIN1, SNORD63B, HDAC1, RNY4P36, DDX39A, MICOS13, MLLT10, SNORD60, SNORD17, ZBTB7A, CCDC85B, SNORD101,
SNORA73A, MIR6832, TAPBP, FBXW9, LINC01132, RHOB, ARL16, RGL2, PRSS57, LRRC8A, HSD11B1L, CASC3, SLC29A2, SNHG19, CHAF1A, MIR3960, MOGAT3, TPX2, PPM1G, PRTN3, KYAT1, CDK9, DHX16, MIR4519, MIR6787,
ATF5, PLCG2, C11orf68, RLN3, SLC34A3, TRIM8, MIR5088, IL27RA, DRAP1, MIR762HG, BICDL2, HGS, TRAF7, RNA5SP463, FIBP, SNORD63, RSPH9, GAL3ST4, DGCR8, MIR5585, LYSMD1, UBXN8, MED18, TRPT1, ELL,
ZNF771, SNORA80C, RPS19, SFN, NTRAS, TRPM4, STAP2, ZCWPW1, GAPLINC, MPND, C16orf54, NUDT22, C14orf93, VTRNA1-3, PKM, TMEM179B, MIR4505, MEPCE, PPP1R14A, GPR137, SEPTIN1, SNAI3, ZBTB22, ZNF77, MLLT11,
DNAJC22, SNHG3, PA2G4, SKIDA1, MIR6721, RAPGEF1, RCC1, ARRDC2, LMTK3, RNA5SP130, VEGFB, MIR6751, TYRO3, VDAC2, MIIP, LINC01843, SNORD100, FAU, FZD5, TRERNA1, RN7SL215P, GZMM, GALR3, MRPL49, TP53INP2,
C2-AS1, GLRX2, SPRY4, RFC2, RNU7-179P, ISYNA1, STX1B, TIGD3, KCNK4, RN7SL546P, CYB5D1, FIMP1, SNORA33, FKBP2, DOC2A, DPAGT1, TMEM88, COASY, AZU1, RPS16, MIR6748, POLR3GL, NFILZ, MIR3190, SUPT5H,
CCDC88B, RNU6-304P, NUPR1, UFSP1, TLCD2, HES7, HSPA5, ANKRD34A, NT5C, SLC25A20, CALML6, CDC34, TMEM259, POP7, CORO1B, ZSCAN21, MAPK3, ADAMTS4, FARSA, B3GAT3, TRIM69, TLE3, CDC73, RNF114, EMC9,
SLC27A5, HNRNPL, CLCF1, RNU6-2, SIAH2-AS1, CDC42SE1, CARM1, PLCD3, CD79A, GABPB2, RASSF1-AS1, RAB26, PSME1, KAT8, TMEM223, CDK12, SNORD61, GPR19, TJP3, SPRY4-AS1, RBMX, ZNHIT2, GATAD2A, DAG1, PARD6B,
MIR6834, LINC02166, MIR3128, MIR6514, ELANE, VPS9D1-AS1, TM7SF2, SIAH2, LRP1, RNU6-118P, RFXANK, LNCTAM34A, BORCS8-MEF2B, WDR46, MYPOP, HSD3B7, HMOX2, C9orf43, FZR1, RPGRIP1, PFDN6, BORCS8, SH2D3C, FXYD4, DOHH,
TMEM69, PDIK1L, RIPOR1, LRRN4CL, PIK3R2, FBXO46, EPB41, RNY4, CTXN1, TRIM56, LINC00336, TET1, SLC16A3, ZNF367, PRR3, ZNF646, ZFAND2B, ZNF668, PLPPR3, MAST3, PFAS, GPBP1L1, CCND3, FLOT2, DYNC2I2,
LYL1, PIGU, TAF8, TXN2, C21orf58, IL12RB1, ACBD4, MIR6873, TULP2, HNRNPM, PRCD, ABCB6, U2AF2, MIR7703, FITM1, DHRS3, MEF2B, GNL1, CIDEC, PCNT, ETV4, HCG27, POLE3, RNU6-502P, CBX2,
MEIOSIN, MIR7155, PITHD1, UBXN11, ADCY4, ELOA-AS1, C1orf56, SMIM24, PHC3, BMF-AS1, PGAP6, SEC22C, NKTR, CD52, KMT2B, RNU7-38P, PLIN2, S1PR5, MIR6867, CTC1, ETFA, TSTD1, BAD, PPP1R14B, ACOT9,
MIR6069, MAFK, FURIN, TRAPPC6B, KMT5A, XBP1, LINC02453, ITGAL, PNN, CYBA, MVB12A, BISPR, KXD1, SH2B1, BST2, TAF6L, TUFM, FOXA3, NYAP1, SLC9A8, MIR6775, H6PD, MMP14, NUCB1, DAXX,
ATG13, NHERF1, TLX2, MIR3615, AIP, IFFO1, LAT2, ZNF398, RNU6-1093P, ZNF425, TOR4A, RNU6-993P, PTP4A2, FARSA-AS1, ADM5, BEST4, RN7SL851P, ENTPD2, SRRT, LINC01842, ZBTB32, MIR4721, RN7SL521P, HARBI1, CDC25B,
NIPSNAP1, PLAUR, GYS1, RAB10, CATSPERH, RNA5SP448, STIP1, CAPN1, VPS51, NDUFS2, CLIC4, ST6GALNAC6, CENPB, ZMIZ1, LYPD3, C14orf119, RASSF1, RNF126, MIR6513, SYCE2, AGRP, C1QL4, SNORA38, NMRAL1, ZMYND10-AS1,
PRRG2, BUD23, ELAVL1

Transcription factor: ZNF384 (zinc finger protein 384)
